# small GTPase binding

Organism: Xenopus tropicalis
Source: Gene Ontology annotations
Aspect: molecular function
Evidence codes: IBA biological aspect of ancestor; IEA electronic annotation; ISS sequence or structural similarity

Binding to a small monomeric GTPase.

Genes annotated directly: enables, IEA (66):
xpo7, xpo5.2, kpnb1, rims2, xpo5, ralbp1, diaph1, rock2, diaph2, cdc42se2l, pkn3, XB5901009, ipo7, cse1l, ipo9, diaph3, rph3al, ipo8, sytl1, LOC100486598, yipf2, rab11fip2, rab11fip1, rims4, pkn2,
tnpo3, inf2, xpo1, rims3, mlph, cyrib, LOC100486361, exph5, drc4, yipf1, ipo11, daam2, rab11fip5, cdc42se2, myrip, cyria, cyfip1, rph3a, xpot, rock1, tnpo1, cdc42se1, ipo5, daam1, plce1,
tnpo2, iqgap1, LOC100491589, ipo4, ipo13, fmnl3, sytl4, xpo6, sytl2, sytl3, pkn1, rims1, fmnl1, cyfip2, fmnl2, sytl5

Genes annotated directly: enables, IEA; IBA (8):
- dennd5a (DENN/MADD domain containing 5A)
- dennd5b (DENN/MADD domain containing 5B)
- evi5 (ecotropic viral integration site 5)
- evi5l (ecotropic viral integration site 5-like)
- gga1 (golgi-associated, gamma adaptin ear containing, ARF binding protein 1)
- gga3 (golgi-associated, gamma adaptin ear containing, ARF binding protein 3)
- rabgap1 (RAB GTPase activating protein 1)
- rabgap1l (RAB GTPase activating protein 1-like)

Genes annotated directly: enables, ISS (4):
- bicdl1 (BICD family like cargo adaptor 1)
- rab11fip4 (RAB11 family interacting protein 4 (class II))
- hace1 (HECT domain and ankyrin repeat containing E3 ubiquitin protein ligase 1)
- birc5l (baculoviral IAP repeat-containing 5 like)

Genes annotated directly: enables, IBA (53):
als2, ccdc186, cdc42ep1, cdc42ep2, cdc42ep3, cdc42ep4, cdc42ep5, dock1, dock2, dock3, dock4, dock5, drc5, ehbp1, ehbp1l1, gal.2, gapvd1, git1, git2, golga4, grtp1, hps4, kntc1, LOC100487948, LOC100498468,
LOC101731603, LOC733735, micall1, micall2, plekhg1, plekhg2, plekhg3, rab3gap2, rabgef1, rangap1, rangrf, rcc2, rilpl1, rin1, rin2, rin3, sgsm3, tbc1d10a, tbc1d10b, tbc1d12, tbc1d14, tbc1d2b, trip11, usp6nl, usp6nl2,
vps39, vps9d1, XB5822256

Identifier: GO:0031267
Parent terms: is a GTPase binding
